# PMC6689091-41467 2019 11510 MOESM8 ESM.xlsx-Sig Up Hs578T - NFkB-Ensembl ID

Organism: Homo sapiens
Source: Enrichr library Rummagene signatures
Set type: gene sets mined from supplementary tables of open-access papers
Resource: https://rummagene.com/

Labelled up (984):
MYL12B, POC1A, ZNF775, STRN, SMURF1, TRIM2, AKIRIN2, CLNS1A, ADSS2, CAPRIN1, ISY1, ECPAS, PRIMPOL, DAXX, SEC22C, UBXN7, PRDM10, GDF15, FMNL2, FAM53B, CLUH, SPECC1L, ROBO4, LASP1, NRAS,
PCYT1A, ATG14, RABEP1, CYLD, HMCES, SDC4, STIMATE, SLC39A14, SIPA1L3, JPT2, TNPO3, NYNRIN, SNX8, ZBTB40, MED18, KYNU, TPM1, RAB31, TRAF2, RPL19, ADAM17, EEF1A1, FPGS, HNRNPC, PLXNB2,
LIF, THAP4, GLRX3, ANKHD1-EIF4EBP3, JAK1, MAPRE1, CLVS1, JMJD6, PPID, CYP26B1, TFB2M, PLCG1, LARP1, RBMS1, RARA, NDUFC1, PAN2, EXTL3, KLHL21, EIF5AL1, TLK1, NFKB1, NRCAM, PIR, PIK3R1,
LTBP4, SEC23IP, NRF1, FOXO3, WDR37, MRPS22, TANC1, FOXP1, UBR4, DNAJB6, HSP90AA4P, TRIM37, DYNC1H1, SPRING1, EIF2S3, ATXN10, GAS1, SNRPA1, CEP350, RNF130, INTS3, XRCC6, USP25, MKNK2, ASPH,
LPAR1, SH3BP2, MEX3A, DCLK2, PANX1, RFC1, MTRR, MYL12A, CHTOP, NR3C1, BMS1, FOXJ3, LARP4B, PDE7B, PA2G4, RBM33, FOXL1, TWF1, MLLT1, ZC3H12A, CNBP, UBC, CEMIP2, ZC3H18, IL20RB,
TMEM218, N4BP1, RPL26, ALMS1, SP140, BIRC6, ZBTB35, MRPL44, SLC1A1, PPP4C, DOCK2, CAB39, FBXO11, MGAT5, GNB1, E2F1, LRRC14, RAB3D, FOXM1, MAML2, ARL2, TCF12, MPHOSPH10, PHF13, ABCA5,
NAA20, PDCD7, HNRNPDL, ARHGAP22, C1S, ELAVL1, FAM168B, CD82, PRKAR1A, NAT10, BAG6, ING1, HEXA, PTMA, LMO4, SMAP2, DOK3, STK24, DCTN2, TRERF1, GTF2A1, CCT6A, ANKRD13D, SAFB, TMEM119,
ZBTB38, PABPC4, SPOCK1, ATG7, LRRC75A, SGPL1, CDC42BPB, RMI1, ARF3, YME1L1, PCDH9, RCHY1, PAF1, ZDHHC1, ADNP, CEP57L1, NTHL1, DMXL2, ETS1, INPP5B, EIF5, PTPN12, EBF3, RAC1, EEF2,
DYNLRB1, ARMC5, EPB41L1, PRKDC, GASK1B, CDKN1C, USP40, L1CAM, HNRNPU, NEDD4, RIN2, COL6A2, MCMBP, RPL36, TNIP1, EIF3H, MRRF, NIPBL, PLEKHO2, NBEAL1, NOL10, PTP4A2, PSAT1, SRSF7, SNX18,
RAB11A, GATD3, DHX30, CSTF2, CUL2, IFT140, NUDT15, TRIB2, METTL4, POLR1C, BMI1, HEBP1, NSFL1C, TJP2, SSRP1, PTPRQ, FAAP20, CCDC85B, FOSL2, LYPD6, RCAN1, CAPZB, BCL6, CSNK1G2, STAU2,
MAPRE3, KGD4, NUF2, LRCH1, METTL16, DENND4A, TBX3, RPL10A, DST, ATP6V1A, SYNCRIP, HIVEP2, COMMD10, RILPL2, MIPEP, RFX8, RICTOR, HNRNPK, SPECC1, RTEL1, MRPL33, HAPSTR1, KANSL3, CSRNP2, TMEM14A,
DPH6, UBE2J2, GRB10, RALB, NCBP1, WDR74, ATG16L2, SLC4A7, IL16, PCNX1, LRCH3, MESD, ERI2, EPB41L2, OAS3, GABARAPL2, BCAR3, TOR1B, CBX3, MIDN, STMN1, HEXD, TXLNA, HMGB1, PRIM2,
CIP2A, NAB1, CDV3, LATS2, TCHP, IST1, CTNNBL1, PSMA7, IRF2BP2, TRIM32, MTHFD1, DRAM1, BOD1L2, GLCCI1, TYK2, MPLKIP, GLS, SQLE, ARIH1, BCL2, ZNF672, ALDH1A3, AGPAT4, SEMA3C, UBXN1,
CLPB, DNAJC4, MYLK, ATF5, ABCF1, TLN1, TIMP2, MAP4K4, COL24A1, CDK5RAP1, VCL, AP2A2, LMNA, GRIPAP1, LARP7, DUT, S1PR3, SQSTM1, RDX, SYMPK, TNKS2, CREBBP, CNN3, ASCC2, NDUFS3,
KLF9, TXNDC9, URGCP, UBE2G1, SF3B1, IDH3B, FANCC, ARL6IP6, RGS12, SEM1, CNIH1, POLR1D, NUP58, RAP1GAP, PPIF, EXOC4, WRAP53, FTH1, UBTF, KDM1A, NSMAF, GPKOW, PPP1CA, KIRREL1, HSPA1L,
UTP4, ZNF407, TLN2, MCTP1, MXD3, IFIT3, FDXR, CRIM1, SEPTIN9, PATZ1, TAF1, SAFB2, PLEKHA6, TAF12, BABAM2, HSPB8, FLCN, TRIR, NFKBIE, HSP90AB1, MIDEAS, PPP4R3A, IL34, FARS2, MAGOH,
AKR1B1, UTP11, PI4K2B, PRKAR2A, CMTR1, EIF4A2, SLCO3A1, HNRNPCL4, RECQL4, GTF2F2, LYRM4, FNIP1, CHKA, PPM1G, DDX10, LYPLAL1, RPL37A, CDC27, EPAS1, COTL1, RHOA, ROR1, SBNO2, ELOVL5, JADE2,
NUFIP2, FKBP15, FRS2, TDO2, RPAP3, NDUFAF6, CCDC88A, SLC43A2, ATXN7L3, MALT1, RPS6KA4, MLF2, ZFP36L1, DTWD1, EXOC2, PDE3A, FAHD2A, SCAND1, TRAP1, HIBCH, ELK4, LIMA1, ANXA2, PDGFRA, ABHD17A,
TNPO1, JAZF1, EIF2S3B, CLOCK, DYRK1A, ACTN4, CCNL1, FMN1, REPIN1, KBTBD4, XDH, PARVB, CUL3, PIK3C2A, HNRNPL, UBE2G2, SUPT16H, MED13L, SUMO3, KLF10, TFE3, ZBTB43, SHROOM2, PTBP1, TRRAP,
HOOK2, NARS1, MYH9, VPS35L, VPS29, LEMD2, SH3GL1, FUBP3, SMYD3, ROS1, GALNT10, PI4KA, GADD45A, CTCF, LUC7L, PMF1-BGLAP, CLIC4, OBSCN, PPP2R5E, KDM3A, BRWD1, PBX2, RPS9, CDK5RAP2, RELA,
SPSB1, ATP5PD, MAIP1, SIX5, RPL3, EIF2B5, FBXL13, VGLL4, TNRC6A, NELFCD, SREK1, ELL, EFHD2, MAP4, UBP1, GRSF1, IFT122, EVA1C, FAM199X, PRKD1, PDGFD, RPL38, SP110, WDR6, USP4,
ATF4, TLE4, NRDC, PTX3, ST13, SLC9A6, DNER, SPEG, DRAP1, PLCB3, IL10RB, DEAF1, IKBKB, TMEM14DP, WDFY2, BIRC3, MTBP, NRP1, HMGXB4, TRIP12, TAB1, ZMYND8, TRIM6, RNF38, PPP6R3,
MSL1, NR1D2, SLC25A32, NOP58, ALDH3A2, CSF1, BAD, GIGYF2, TG, CCDC137, NOL9, NFIX, LZTR1, NMI, MYO1E, PMF1, B4GALT5, RPL7A, B3GLCT, GNAI2, PNPLA3, ANKRD9, RAD51, PWWP3A, ST13P5,
SFPQ, TRIM47, LPXN, NECAP2, TMEM132A, ATP2B4, ZFP36, GGA1, SENP5, CDK5R1, ZNF787, COPRS, MASTL, MSH2, KIAA0232, NACC2, UBE2D3, C1RL, CYC1, TUBGCP2, SKP1, COPB1, STK32C, FAM193B, SLC44A1,
ALPK2, FDFT1, COMMD3-BMI1, NDUFAF1, PRMT3, SEMA3F, MED8, XRN2, HOXB3, FYB1, MAP2K1, NIBAN2, PTPN11, MARF1, RPL37AP8, LSS, LTBR, PPP2R1B, FTSJ3, CRISPLD2, WTAP, SZT2, HNRNPUL1, NAA50, NDUFA10,
CEBPB, IL4I1, MIB1, TELO2, MBNL1, GSR, BTAF1, MRPL13, TRA2B, CENPN, GPATCH2L, RBM19, SLC4A1AP, ABL1, ARPC1A, MKRN2, CTBP2, TGM2, GAPVD1, MORF4L1, POMP, RTTN, ZNF276, ARAP1, VAV3,
MAD1L1, DCUN1D1, TBC1D8, ARPC5L, MYOF, XPC, NUDCD3, ITSN1, PREPL, RALY, ANGPT1, GREM1, SGPP1, CDCA5, MANBAL, MYO1B, ACADM, LAMC2, CSNK2A1, CLPX, TANK, MAPKAP1, EML1, TBC1D14, CIRBP,
PFKFB3, METTL13, ABCC5, CCDC97, HDDC3, RAB35, ZNF18, TMEM131, LRP12, EEF1A1P5, PFN1, CCDC57, ZGPAT, AP3M1, SWAP70, PHKB, TAPBP, STAG1, HSP90AA1, NAA15, TP53, MTHFR, PGS1, ISY1-RAB43, PABPC1L,
RNF213, RPL7, CHMP7, KDM5A, ENOX1, KCTD10, PSMB7, SMC2, RBM15, ITPR2, WAC, IWS1, MIEF1, OXLD1, PAXBP1, TMED2, CACNB2, CAPNS1, CFDP1, CHCHD3, UBE2I, MAMDC2, RPL6, RAD23B, CNTROB,
MRC2, IRF2, MED27, PRKAB2, VPS9D1, EGFR, CELF1, GSTO1, KAT14, ABI3BP, DHCR7, PDHX, ZNF511, THBS1, SEPHS1, KIF22, SUMO2, PHLPP1, RGS3, ANKRD44, POLRMT, FAP, RELB, PRICKLE2, PCBP1,
CDC37, BOD1, TM2D3, TAF1L, EDEM1, MEGF6, CEP162, SNX9, TAOK2, ROCK1, SIRAL2, SH3TC1, ACTR3, DLG4, TMEM14B, PPP3R1, SLC39A10, SLFN5, ORC3, POLM, NFKB2, HSPA1A, LIPA, LHFPL2, URB1,
ZFR, HERC3, CSNK1A1, PPP2R2A, ASF1A, NUP155, GNPAT, DGKD, CFAP251, SCAMP2, MORF4L2, HEATR3, TBC1D5, DNAJC7, SUGCT, FAHD2B, RPL30, PCBP2, CEP120, CHD8, SSBP4, NAP1L1, POLA2, CSNK2A3, AVPR2,
LRRFIP1, GTF3A, NDUFB3, FLNA, ITGB1BP1, DEF6, PRPF3, RACK1, FRMD6, OSBPL2, DZIP3, DDX3X, CTHRC1, MTMR2, SH2B3, BDKRB1, CCR10, CARS2, ARHGEF28, ANKHD1, MBD3, SLC75A1, PTEN, ADRM1, COL27A1,
CTDSP2, ELK3, METTL3, RPL39L, SBNO1, RABL3, NMNAT2, VIM, YAP1, VPS37B, ERC1, ADAM12, ANO6, ADAR, ELP3, PRDX1, NUMA1, MAML1, RPL26L1, NTM, FOXK1, MTDH, MTMR6, RPS6KA1, GPSM3,
ATG4A, QTRT1, DCBLD1, SMG9, NSUN3, CAVIN1, TXNRD1, STAT3, NUDT5, RPTOR, ZC3H15, JARID2, POGZ, PISD, TBC1D22A, MRPL37, SMCHD1, IQGAP1, CNTNAP1, GEMIN6, SP140L, SCRN1, HMGA1, HMGCS1, CDC123,
TOB2, DHX38, HNRNPCL1, TIMM29, CLIC1, IPO9, RERG, ATP9A, ICAM1, PKD1L1, PSAP, RAVER1, MAPKAPK3, HNRNPCL2, MAP7D1, ANXA11, TRAPPC4, NELFA, THUMPD2, PSMD1, MITD1, AP2M1, SURF4, PRELID1, CPOX,
SMG5, NDUFAF4, FBXO32, OPTN, CPPED1, DNMT1, NSMCE2, KDM3B, MFSD11, TNFAIP2, HSP90AB3P, POLQ, WDR81, STX16, ERCC6L, PRPF38B, BIRC2, ZNF623, TEAD1, AXL, ENO3, VIRMA, UBE2H, RRP1B, DGLUCY,
DOCK10, ZC3HAV1, LZTS2, GMEB2, RCOR1, OLA1, MTMR7, EED, USP24, NUP88, BBX, MMP1, G3BP1, HNRNPA2B1, TUBA1C, RPS25, TUT7, MOB1B, NAP1L4, NFKBIA, AKIP1, ANKIB1, TUBB6, AZI2, EIF5A,
TAX1BP1, MARCHF7, FHAD1, DDX39A, TBK1, TMEM14EP, RND3, KLF6, SLC7A8, ACO1, RAB32, HNRNPH3, ANXA2P2, ARL5B, TPM4, NSL1, ST13P4, ILF3, CEP89, ITPKB, PIEZO1, PDE12, NSD2, EBNA1BP2, CNST,
TOP2B, ATG16L1, SLC12A4, RCC2, RARB, HOXC5, TMEM14C, CYBRD1, KDM2A

Study: PMC6689091
